# long-chain fatty-acyl-CoA catabolic process

Organism: Rattus norvegicus
Source: Gene Ontology annotations
Aspect: biological process
Evidence codes: IDA direct assay; ISO sequence orthology

The chemical reactions and pathways resulting in the breakdown of long-chain fatty-acyl-CoAs, any derivative of coenzyme A in which the sulfhydryl group is in a thioester linkage with a long-chain fatty-acyl group. A long-chain fatty acid has an aliphatic tail containing 13 to 22 carbons.

Genes annotated directly (4):
- Cesl1 (carboxylesterase-like 1): involved in, IDA PMID:8611161
- Acot7 (acyl-CoA thioesterase 7): involved in, ISO
- Ces1f (carboxylesterase 1F): involved in, IDA PMID:8611161
- Acot2 (acyl-CoA thioesterase 2): involved in, IDA PMID:7744868

Identifier: GO:0036116
Synonyms: long-chain fatty-acyl-CoA breakdown; long-chain fatty-acyl-CoA catabolism; long-chain fatty-acyl-CoA degradation
Parent terms: is a long-chain fatty-acyl-CoA metabolic process; is a fatty-acyl-CoA catabolic process
